Set: vomeronasal organ
Species: Homo sapiens
Database: Harmonizome dataset TISSUES Text-mining Tissue Protein Expression Evidence Scores
Description: A specialized part of the olfactory system located anteriorly in the nasal cavity within the nasal septum. Chemosensitive cells of the vomeronasal organ project via the vomeronasal nerve to the accessory olfactory bulb. The primary function of this organ appears to be in sensing pheromones which regulate reproductive and other social behaviors. While the structure has been thought absent in higher primate adults, data now suggests it may be present in adult humans. (BRENDA Tissue and Enzyme Source Ontology, BTO_0002608)
Set type: tissue
Association: protein-tissue associations from automated text-mining of biomedical literature
Measurement: association by text-mining

Genes (137):
VN1R1, FOS, ENKUR, OLFM2, TMTC1, GNAO1, ANO2, GNGT2, GNRH1, CNGA2, EBF4, CNGA4, UMODL1, RTP2, RTP1, FLRT2, CNTN2, ELSPBP1, GNAT3, SCGN, ANO1, GJB4, RIC8A, FLRT3, REEP1,
SLC22A20P, GAP43, HOMER3, ADCY2, CALB1, SMPD1, GRK3, CROCC, ITPR3, NDUFA9, PTDSS2, MEA1, ITPR1, GJB5, AQP5, TRPC1, BEST2, CEBPZ, INSM1, NSMF, TRPC5, FEZF1, TRPC4, ASCL1, KRT15,
TAS1R1, NES, ATF5, ENO2, PDE1C, SUCLG1, HES5, SLC24A1, BAIAP2, HES6, FEZF2, KRT14, NTN1, CALB2, HLA-B, TRPM5, ESPN, PIGY, AQP3, SLC17A6, METTL13, SPA17, TAC1, TRPM4, TRPC6,
SCN10A, LTA4H, ADAM2, MGLL, EMX1, BTNL2, NEUROD1, CYP2A13, PLS1, DCC, A4GALT, MECOM, TRPV1, PDE4A, KLF10, GLI1, TAS1R3, NPAT, LHX3, SHBG, XPNPEP1, KRT4, CALR, EMX2, CALM3,
CALM2, PDE4D, KCNN3, CALM1, KCNJ3, CALCA, ADCY6, NRP2, NCAN, SP4, NCAM1, TH, NEUROG1, LGALS3, KRT8, CARS1, NPTXR, FOXG1, HCN4, USF2, PTPRZ1, HCN2, AQP4, TFAP2A, SYP,
WAS, P2RX3, EBF1, GLI2, VIP, ZP3, GLB1, P2RX1, DLL4, DNTT, XRCC1, KRT7
